# action potential propagation

Organism: Homo sapiens
Source: Gene Ontology annotations
Aspect: biological process
Evidence codes: IDA direct assay

The propagation of an action potential along the plane of an excitable membrane. Action potentials typically propagate once triggered because the depolarization of adjacent membrane regions due to an action potential crosses the firing threshold.

Genes annotated directly (1):
- SCN9A (sodium voltage-gated channel alpha subunit 9): involved in, IDA PMID:17145499; IDA PMID:7720699

Further genes annotated to more specific terms (2):
CNTNAP1, SCN1B

Identifier: GO:0098870
Parent terms: is a action potential
Child terms with annotated genes: neuronal action potential propagation (2)
